# ZNF212 (zinc finger protein 212)

Organism: Homo sapiens
Source: ChEA3, Enrichr query co-occurrence library
Content: the 300 genes that most often appear with the factor in gene lists submitted for enrichment analysis

Co-occurring genes (299):
NCOA3, BHLHE40, FEM1C, EGR1, HOOK2, ZNF282, LRIG1, CTDSP2, PRNP, PKN1, ZNF777, ITM2C, AURKB, DDR2, PXDN, IRS2, COLEC11, GDF15, GNPDA1, PDPK1, HBP1, DUSP5, DDOST, KLF6, MYC,
GADD45B, HMOX1, DDIT4, DHX15, HHAT, FOS, ZNF786, PPP1R15A, HSPB1, SLC7A5, AGO2, JUN, SGK1, DDIT3, DUSP12, PIGU, RHOB, RANGAP1, CDKN1A, IER5, KLF4, ABCB1, EPRS1, ADM, ZNF317,
ZFP36, IFRD1, ZNF398, ATF3, OSER1, SLC38A2, PMAIP1, PPRC1, HOOK1, POLR1B, EZH2, POLR1G, DNPEP, MELTF, BCL6, MLF2, TRIB1, LONP1, MRTFA, CHEK2, DHX8, LDLR, SMIM29, PITRM1, IER3,
IER2, UPP1, TUBB2A, DNAJB6, TNFRSF12A, JARID2, PRKCSH, RBM47, SRRT, NFKBIA, RNF44, RNF4, ZNF746, BCL3, JUNB, MEF2D, BTG2, KHSRP, NR4A1, RBM38, ID1, CELSR1, GATD3, CITED2, SQSTM1,
SRCAP, CHD6, SOX4, TJAP1, TRAF3, SNRNP70, ARID5B, IRF1, MRPS7, ETS2, BMAL1, MKNK2, DUSP6, SLC2A1, VSIG2, MEPCE, SMAD7, FRAT2, FHL2, TAF1C, PIM3, CEBPB, VPS37B, DPYSL2, SGK3,
PHLDA1, ZNF783, EEF2, INTS1, FZD9, DAGLB, FASN, ZNF281, FANCA, ID3, FBXO31, BCL11A, NDRG1, NEURL1, ANXA1, SLC2A3, PLEKHF1, POLR2D, EDC4, MCM2, WIPI2, GTF3C2, CXCL10, ZSCAN21, PLEC,
AHNAK, SLC38A1, E4F1, PUS1, REPIN1, SNAPC4, NOP2, STK38L, KLF13, SERTAD1, SIRT1, PGF, YPEL5, CHMP1B, CD55, JUND, CSRNP1, HSP90AA1, BRAT1, CIRBP, CXCR4, ACTB, MRPS12, BAG3, ZMIZ2,
ZFP36L1, ZHX2, DHRS3, UBIAD1, GADD45A, BRPF1, DLEC1, ID2, FDFT1, TXNIP, CCND1, BASP1, ZNF274, MCM3, SERPINB8, TSC22D3, ZBTB7A, KLHL24, TNFRSF21, VEGFA, ARID5A, PHGDH, GCN1, FSCN1, MAT2A,
KLF10, ZFP36L2, TFAP4, NCOR2, SLC25A21, NOTCH1, SESN2, KDM2B, ASNS, FOXJ2, NFIL3, SRSF7, CXXC1, EHD1, TUBA4A, MCL1, ZFAND2A, RNF103, RYBP, MAPKAPK3, WDR6, SLC16A3, AXIN1, PAIP2, PFKFB3,
CPNE1, EFNA1, FGFR1, KLF2, HMBS, AMD1, SPARC, FAM43A, TNK2, LFNG, PHF3, SLC20A1, MXD4, KRABD3, COL18A1, RAP1GAP2, DYNC1H1, SLC3A2, ZNF689, BAHD1, LMO4, MARCKSL1, POR, FOSL2, VGLL4,
IRF7, HMGB2, BCOR, UBE2O, CBLL1, GTPBP4, MAFF, ZNF787, SLC25A25, PLAGL2, MTF2, SLC7A1, SBDS, MXD1, CYFIP2, USP36, BRD2, TGIF1, STIP1, CXXC5, TGIF2, INSIG1, FBF1, SERBP1, TSKU,
CORO1A, TNPO2, DHX30, FOXO3, TP53, ZNF107, TP53INP1, RARA, KDM5B, SNAI1, BCAR3, IRF2BP1, PHRF1, CPOX, HMGA1, POLRMT, MAP7D1, PRKAG2, TRIB3, NOCT, CROCC, NLRP6, DTX2, ARHGEF18
